Organism: Homo sapiens
Source: ChEA3 tissue library, pancreas
Content: genes co-expressed with the factor in samples of this tissue

Co-expressed genes (300):
MAP2K7, PRR12, KMT2B, BICRA, UBALD1, RFX1, PACS2, REXO1, HGS, BRF1, DOCK6, PLEKHH3, MED15, CAPN10, HDAC10, MGRN1, CC2D1A, RABEP2, PROSER3, MAU2, CLASRP, E4F1, DGKQ, ABHD17A, ZBTB7A,
RP11-274B21.3, INTS11, ZMIZ2, ZNF213, IDUA, GGA1, TMEM259, POLM, FAAP100, TBC1D17, MROH1, CCDC9, ZNF316, RAB40C, CACTIN, SBF1, PLXNA3, FCHSD1, TRABD, FLYWCH1, INPP5E, FZR1, SH2B1, DDX51, LZTS2,
DENND4B, RP11-291L22.9, SPPL2B, ATG2A, CCDC57, ANAPC2, CSNK1G2, MTA1, ZNF707, POLRMT, PIDD1, TECPR1, TRIM11, APBA3, RHOT2, EML3, CIAO3, XAB2, MED25, FHIP2B, ANKRD11, MIB2, BRAT1, AGAP3, ZNF276,
RDH13, ZNF335, MZF1, FBRS, ZNF517, NCKAP5L, TSC2, BTBD2, PKD1P6, SELENOO, EME2, DHX34, TEPSIN, GTF2IRD1, DENND6B, TMEM198B, MAP3K11, TUBGCP6, TRIOBP, DUS1L, ARRDC1, UCKL1, WASH6P, NRBP2, ZNF205,
ZGPAT, SBNO2, OGFR, MIER2, ZBTB7B, LIME1, SH2D3A, ATN1, SIRT7, SIN3B, NUMA1, PICK1, PPP1R12C, ANKS3, CIC, KIFC2, STAT6, ZDHHC8, MAPK8IP3, EHMT1, GRK2, MIGA2, SLC27A1, ANKMY1, PNKP,
CTBP1, C1orf159, PPIL2, CABIN1, ZNF444, CLCN7, NUMBL, RP11-384K6.6, SLC26A1, PLEKHM1P1, WASH7P, ATP13A1, FBXL18, MAN2C1, SF3A2, ARFGAP1, DENND3, NPEPL1, PRKD2, MRI1, TBC1D10B, AC093838.4, GAK, ATXN2L, DMWD,
STK11, TRMT2A, RHBDF2, ARHGEF1, FBXL8, WASH2P, CAPN15, NAA60, SLC8B1, GATD1, PNPLA2, SYMPK, AP5Z1, SCART1, CICP14, AXIN1, D2HGDH, LZTR1, ARHGAP27, SSH3, ZNF865, PI4KAP2, SH3BP2, KMT5C, DCAF15,
LMF2, CROCC, CEP131, THBS3, WDR24, SNAPC4, NCOR2, PLXNB2, LRRC14, PHYKPL, OSBPL5, ENGASE, PCED1A, PFKL, CNKSR1, SPATA20, ZNF692, RNPEPL1, RFNG, PIGQ, ANGPTL8, FAM193B, PIP5K1C, ATG16L2, DNM2,
UNKL, RECQL5, NEIL1, AGAP4, HSF1, TMEM44, SZT2, ZNF500, SIGIRR, CEP170B, DGKZ, WDR90, ZNF513, FASTK, PLD2, DTX2P1, STXBP2, ANKRD13D, RP11-274B21.2, AKAP17A, ELMO3, TRPV1, SGSM2, DIP2A, ZFTRAF1,
RNF31, RTEL1-TNFRSF6B, ZSWIM4, LRFN4, RGS12, TCIRG1, WDR81, NELFA, PCSK7, TNRC18, AGAP5, ATG4B, PRR5, MYO9B, AC145212.2, CCDC142, FAM157A, ZNF579, RP11-206L10.2, MARK2, AC141586.5, GSDMD, SH3GLB2, RP4-800G7.2, NFKB2,
LLGL2, PPP1R13B, PRICKLE3, ABCA2, KAT2A, KCNK6, ABCC10, LRSAM1, DVL1, ARHGEF16, TEAD3, EPS8L2, DOT1L, TNK2, MYL5, SAMD10, MTATP6P1, GLI4, PLA2G6, JMJD7-PLA2G4B, ADAT3, SIRT6, BRD4, EVI5L, TAFAZZIN,
CARD10, RP11-274B21.4, TRPM4, ZBTB48, DNAH1, CROCCP3, NPIPA1, FAM3A, ACAP3, RNF207, PTPN23, KDM4B, HDAC7, SLC12A9, ZSWIM8, NOXA1, TOP3B, TMC4, ZNF785, GTF2IP20, PLEKHM1, ZNF653, ABCA7, CASKIN2, TSNARE1

Transcription factor: MNT (MAX network transcriptional repressor)
